Disease: developmental and epileptic encephalopathy 86
Species: Rattus norvegicus
Database: Alliance of Genome Resources disease annotations
Description: A developmental and epileptic encephalopathy characterized by severe and persistent seizures associated with EEG abnormalities beginning in the first few months of life, global developmental delay, severe motor deficits, dystonic movements, and dysmorphic facial features that has material basis in homozygous or compound heterozygous mutation in the DALRD2 gene on chromosome 3p21.31.
Identifier: DOID:0112220
Synonyms: DEE86; early infantile epileptic encephalopathy 86; EIEE86
Parent terms: is a early infantile epileptic encephalopathy; is a autosomal recessive disease; is a developmental and epileptic encephalopathy
Evidence codes: IEA electronic annotation

Associated genes (1):
- Dalrd3 (DALR anticodon binding domain containing 3): implicated via orthology, IEA based on DALRD3 (Hsa)
